Organism: Caenorhabditis elegans
Source: WormEnrichr library GO Biological Process AutoRIF Predicted zscore
Set type: genes predicted for the term from their co-expression with genes already linked to it

Genes (200):
acy-1 acy-3 aex-3 agr-1 ajm-1 alg-1 apa-2 apl-1 asd-2 atgp-1 attf-4 B0198.3 bam-2 blmp-1 bug-1 C02B10.3 C11E4.6 C29H12.6 C35E7.4 ccb-1 cdh-1 cdh-9 ceh-48 ceh-6 cest-19
cfi-1 che-12 che-3 chts-1 cla-1 clc-6 clc-8 cpna-5 ctbp-1 daf-19 ddr-1 ddr-2 dep-1 dgk-1 dip-2 dlg-1 dnbp-1 dsh-1 dyc-1 dys-1 efn-2 egl-10 egl-19 egl-2 egl-30
egl-44 egl-8 ephx-1 exc-7 F10E7.9 F10G8.8 F11D5.1 F14B8.5 F25F8.1 F26F12.3 F28E10.1 F32B5.7 F33G12.6 F38B6.6 F42C5.9 F43B10.1 F46H5.4 F47G4.4 F54E4.3 fln-2 fmi-1 fmil-1 frm-3 frm-5.1 ftt-2
gbb-1 gfrl-1 gogo-1 grdn-1 H10E21.5 H11E01.3 hda-4 hif-1 hlb-1 hlh-30 igcm-1 inx-1 jac-1 jip-1 jmjd-3.1 jnk-1 jph-1 K05F1.6 K09F5.6 kin-29 klc-2 lad-2 ldb-1 lin-14 lin-17
lin-59 lrch-1 ltd-1 madd-2 magi-1 mapk-15 max-1 mig-10 mig-15 mig-39 miz-1 mpz-1 myrf-2 ncam-1 ncx-3 nep-21 nhr-1 nlr-1 nrx-1 pitp-1 plc-1 plx-2 ptp-1 ptp-3 ptrn-1
R03H10.2 rgs-6 rhgf-1 rig-1 rig-3 rpm-1 rrc-1 rsf-1 sad-1 sax-3 sem-4 set-19 shn-1 slo-1 sma-9 snf-1 soc-2 spc-1 spv-1 sup-37 syd-1 syd-2 syd-9 syg-1 syg-2
T13H5.1 T23F2.2 T28D6.4 tag-278 tmc-2 toca-1 tpa-1 ttbk-7 ttx-1 ttyh-1 twk-2 uig-1 unc-1 unc-10 unc-103 unc-104 unc-115 unc-13 unc-14 unc-16 unc-18 unc-2 unc-36 unc-41 unc-44
unc-53 unc-6 unc-68 unc-70 unc-73 unc-79 unc-80 unc-83 vab-3 W03G11.4 W06H8.6 wdfy-3 wdr-62 Y39G10AR.11 Y43F8C.3 Y54G2A.26 Y64G10A.7 Y67D8C.9 Y73F8A.5 zag-1 zfh-2 zfp-1 ZK265.7 ZK287.1 zoo-1

Gene list: regulation of axon extension (GO:0030516)
